GO term: mitophagy by internal vacuole formation
Species: Danio rerio
Database: Gene Ontology annotations
Description: The process in which cells degrade mitochondria by inducing a vacuole-like structure which directly engulfs and degrades the unhealthy mitochondria by accumulating lysosomes.
Identifier: GO:0035695
Parent terms: is a autophagy of mitochondrion
Aspect: biological process
Evidence codes: IBA biological aspect of ancestor

Genes annotated directly (1):
- spata18 (spermatogenesis associated 18): involved in, IBA
